cytoplasmic pattern recognition receptor signaling pathway
Homo sapiens, Gene Ontology annotations

The series of molecular signals initiated by the binding of a ligand from another organism to a cytoplasmic pattern recognition receptor (PRR). PRRs bind pathogen-associated molecular pattern (PAMPs), structures conserved among microbial species.

Identifier: GO:0002753
Synonyms: cytoplasmic pathogen receptor signaling pathway; cytoplasmic pattern recognition receptor signalling pathway; cytoplasmic PRR signaling pathway; cytosolic PAMP receptor signaling pathway; cytosolic pattern recognition receptor signaling pathway
Parent terms: is a pattern recognition receptor signaling pathway; is a intracellular receptor signaling pathway
Child terms with annotated genes: nucleotide-binding domain, leucine rich repeat containing receptor signaling pathway (16); RIG-I signaling pathway (6); MDA-5 signaling pathway (4); endolysosomal toll-like receptor signaling pathway (24); cGAS/STING signaling pathway (6); inflammasome-mediated signaling pathway (10)
Aspect: biological process
Evidence codes: IBA biological aspect of ancestor; IDA direct assay; IEA electronic annotation; IMP mutant phenotype; TAS traceable author statement

Genes annotated directly (19):
- ALPK1 (alpha kinase 1): involved in, IDA PMID:28222186; IDA PMID:28877472; IDA PMID:30111836; TAS; 1 more
- BECN1 (beclin 1): involved in, IDA PMID:34796041
- CGAS (cyclic GMP-AMP synthase): involved in, IDA PMID:23258413
- DDX3X (DEAD-box helicase 3 X-linked): involved in, IDA PMID:23478265
- DHX58 (DExH-box helicase 58): involved in, IMP PMID:19211564; IBA
- IFIH1 (interferon induced with helicase C domain 1): involved in, TAS PMID:21616437
- IPO5 (importin 5): involved in, IDA PMID:31340999
- IRF3 (interferon regulatory factor 3): involved in, IDA PMID:8524823
- IRF7 (interferon regulatory factor 7): involved in, IDA PMID:21931555
- MAP3K7 (mitogen-activated protein kinase kinase kinase 7): involved in, TAS
- MAVS (mitochondrial antiviral signaling protein): involved in, IDA PMID:16125763; IDA PMID:20451243; IEA
- RIGI (RNA sensor RIG-I): involved in, IDA PMID:19576794; TAS PMID:21616437; IBA
- STING1 (stimulator of interferon response cGAMP interactor 1): involved in, IDA PMID:23910378; IDA PMID:35388221
- TBK1 (TANK binding kinase 1): involved in, IDA PMID:29441066
- TIFA (TRAF interacting protein with forkhead associated domain): involved in, IDA PMID:26068852; IDA PMID:28222186; IDA PMID:28877472; IDA PMID:30111836; 1 more
- TRAF3IP3 (TRAF3 interacting protein 3): involved in, IDA PMID:31390091; IBA
- TRAF6 (TNF receptor associated factor 6): involved in, IDA PMID:20501938; IDA PMID:23015697; TAS
- TRIM25 (tripartite motif containing 25): involved in, IDA PMID:17392790
- YWHAE (tyrosine 3-monooxygenase/tryptophan 5-monooxygenase activation protein epsilon): involved in, IDA PMID:22607805

Further genes annotated to more specific terms (49):
- CARD8 (caspase recruitment domain family member 8)
- CCDC92 (coiled-coil domain containing 92)
- CLPB (ClpB family mitochondrial disaggregase)
- CYLD (CYLD lysine 63 deubiquitinase)
- DDX41 (DEAD-box helicase 41)
- EPG5 (ectopic P-granules 5 autophagy tethering factor)
- HAVCR2 (hepatitis A virus cellular receptor 2)
- IKBKB (inhibitor of nuclear factor kappa B kinase subunit beta)
- INAVA (innate immunity activator)
- IRAK1 (interleukin 1 receptor associated kinase 1)
- IRAK2 (interleukin 1 receptor associated kinase 2)
- IRAK4 (interleukin 1 receptor associated kinase 4)
- IRF1 (interferon regulatory factor 1)
- IRF2 (interferon regulatory factor 2)
- IRF5 (interferon regulatory factor 5)
- IRGM (immunity related GTPase M)
- ITCH (itchy E3 ubiquitin protein ligase)
- LACC1 (laccase domain multifunctional purine nucleosidase 1)
- MAP2K6 (mitogen-activated protein kinase kinase 6)
- MYD88 (MYD88 innate immune signal transduction adaptor)
- NLRP1 (NLR family pyrin domain containing 1)
- NLRP3 (NLR family pyrin domain containing 3)
- NLRP6 (NLR family pyrin domain containing 6)
- NOD1 (nucleotide binding oligomerization domain containing 1)
- NOD2 (nucleotide binding oligomerization domain containing 2)
- NR1H4 (nuclear receptor subfamily 1 group H member 4)
- OAS1 (2'-5'-oligoadenylate synthetase 1)
- OAS3 (2'-5'-oligoadenylate synthetase 3)
- OTULIN (OTU deubiquitinase with linear linkage specificity)
- PHB1 (prohibitin 1)
- PHB2 (prohibitin 2)
- PIK3AP1 (phosphoinositide-3-kinase adaptor protein 1)
- PYCARD (PYD and CARD domain containing)
- RELA (RELA proto-oncogene, NF-kB subunit)
- RFTN1 (raftlin, lipid raft linker 1)
- RIPK2 (receptor interacting serine/threonine kinase 2)
- RNF135 (ring finger protein 135)
- RNF34 (ring finger protein 34)
- SCIMP (SLP adaptor and CSK interacting membrane protein)
- TICAM1 (TIR domain containing adaptor molecule 1)
- TLR3 (toll like receptor 3)
- TLR7 (toll like receptor 7)
- TLR8 (toll like receptor 8)
- TLR9 (toll like receptor 9)
- TNF (tumor necrosis factor)
- TNFAIP3 (TNF alpha induced protein 3)
- TNIP2 (TNFAIP3 interacting protein 2)
- UNC93B1 (unc-93B1 regulator of TLR signaling)
- XIAP (X-linked inhibitor of apoptosis)
